Organism: Mus musculus
Source: Rat Genome Database disease ontology annotations
Evidence codes: IMP mutant phenotype

Genes annotated directly (1):
- Hnf1a (HNF1 homeobox A): IMP PMID:10489374

Disease: adenoid squamous cell carcinoma
A squamous cell carcinoma that is characterized by a tubular microscopic pattern and keratinocyte acantholysis.
Identifier: DOID:5524
Synonyms: acantholytic squamous cell carcinoma; adenoacanthoma; adenocarcinoma with squamous metaplasia; pseudoglandular squamous carcinoma
Parent terms: is a tonsil squamous cell carcinoma
